Phenotype: Absent lanugo
Species: Homo sapiens
Database: Human Phenotype Ontology gene annotations
Description: Lack of development of lanugo, the fine, soft, unpigmented hair on the body of a fetus or newborn baby.
Identifier: HP:0034262
Parent terms: is a Abnormal fetal skin morphology

Genes with this phenotype in their diseases (1):
- TWIST2 (twist family bHLH transcription factor 2): ablepharon macrostomia syndrome (OMIM:200110, 6/10)
